Infant Death
Rattus norvegicus, Rat Genome Database disease ontology annotations

The death of a live-born INFANT within its first year of life.

Identifier: DOID:9006030
Synonyms: DEATH IN INFANCY; Infant Deaths
Parent terms: is a Death
Child terms with annotated genes: sudden infant death syndrome (30)
Evidence codes: ISO sequence orthology

Genes annotated directly (12):
- Smn1 (survival of motor neuron 1, telomeric): ISO from CTD PMID:27111068
- Trpm7 (transient receptor potential cation channel, subfamily M, member 7): ISO from CTD PMID:30770447
- Zmiz2 (zinc finger, MIZ-type containing 2): ISO from ClinVar
- Mpv17 (mitochondrial inner membrane protein MPV17): ISO from ClinVar PMID:23714749
- Plec (plectin): ISO from ClinVar PMID:25741868
- Flvcr1 (FLVCR choline and heme transporter 1): ISO from ClinVar PMID:25741868
- Hsd17b10 (hydroxysteroid (17-beta) dehydrogenase 10): ISO from ClinVar PMID:25741868
- Hmbs (hydroxymethylbilane synthase): ISO from ClinVar PMID:11013452
- Gpd1l (glycerol-3-phosphate dehydrogenase 1 like): ISO from ClinVar PMID:11839626
- Scn5a (sodium voltage-gated channel alpha subunit 5): ISO from ClinVar PMID:11901046
- Myl2 (myosin light chain 2): ISO from ClinVar PMID:11748309
- Arx (aristaless related homeobox): ISO from ClinVar PMID:25741868

Further genes annotated to more specific terms (29):
Akap10, Alg13, Cacna1a, Calm2, Chrna7, Chrnb2, Depdc5, Dyrk1a, Flnc, Gabrb3, Kcne1, Kcnh2, Kcnj2, Kcnq1, mt-Nd1, Mybpc3, Pdha1, Scn1a, Scn1b, Scn4a, Scn4b, Scn8a, Slc6a4, Snta1, Tcf4,
Tnni3, Tspyl1, Vegfa, Vhl
